Organism: Xenopus tropicalis
Source: Gene Ontology annotations
Aspect: biological process
Further genes annotated only to more specific terms: 948
Evidence codes: IBA biological aspect of ancestor; IEA electronic annotation; ISS sequence or structural similarity

Genes annotated directly (3):
- cdc42se2 (CDC42 small effector 2): acts upstream of or within, ISS
- LOC101730472 (nicalin-like): acts upstream of or within, IEA | involved in, IBA
- ncln (nicalin): acts upstream of or within, IEA | involved in, IBA

Genes annotated directly: acts upstream of or within, IEA (44):
- spred2 (sprouty related, EVH1 domain containing 2)
- lcmt1 (leucine carboxyl methyltransferase 1)
- spry4 (sprouty RTK signaling antagonist 4)
- lrrk1 (leucine-rich repeat kinase 1)
- faim (Fas apoptotic inhibitory molecule)
- LOC101733151 (uncharacterized LOC101733151)
- cnksr4 (connector enhancer of kinase suppressor of Ras 4)
- mfhas1 (multifunctional ROCO family signaling regulator 1)
- usp34 (ubiquitin specific peptidase 34)
- gpc1 (glypican 1)
- hif1an (hypoxia inducible factor 1 subunit alpha inhibitor)
- bmp7 (bone morphogenetic protein 7, gene 1)
- sall1 (spalt-like transcription factor 1)
- gpc5 (glypican 5)
- rgs22 (regulator of G-protein signaling 22)
- lrrk2 (leucine-rich repeat kinase 2)
- spry3 (sprouty RTK signaling antagonist 3)
- spry1 (sprouty RTK signaling antagonist 1)
- hic2 (hypermethylated in cancer 2)
- egfr (epidermal growth factor receptor)
- spred3 (sprouty related, EVH1 domain containing 3)
- gpc6 (glypican 6)
- lats1 (large tumor suppressor kinase 1)
- ppp1r2 (protein phosphatase 1 regulatory inhibitor subunit 2)
- sall3 (spalt-like transcription factor 3)
- lrriq1 (leucine-rich repeats and IQ motif containing 1)
- wwox (WW domain containing oxidoreductase)
- erbb2 (erb-b2 receptor tyrosine kinase 2)
- itgb1bp1 (integrin subunit beta 1 binding protein 1)
- pten (phosphatase and tensin homolog)
- tax1bp3 (Tax1 binding protein 3)
- nlk (nemo-like kinase)
- cnksr3 (CNKSR family member 3)
- hic1 (hypermethylated in cancer 1)
- sall4 (spalt-like transcription factor 4)
- gpc2 (glypican 2)
- spry2 (sprouty RTK signaling antagonist 2)
- cnksr2 (connector enhancer of kinase suppressor of Ras 2)
- erbb4 (erb-b2 receptor tyrosine kinase 4)
- gpc4 (glypican 4)
- spred1 (sprouty related, EVH1 domain containing 1)
- phip (pleckstrin homology domain interacting protein)
- gpc3 (glypican 3)
- nlk.2 (nemo-like kinase, gene 2)

Genes annotated directly: involved in, IBA (42):
- rcvrn.2 (recoverin, gene 2)
- afap1 (actin filament associated protein 1)
- XB5856770 (uncharacterized XB5856770)
- vsnl1 (visinin like 1)
- lurap1l (leucine rich adaptor protein 1-like)
- veph1 (ventricular zone expressed PH domain containing 1)
- igfbpl1 (insulin like growth factor binding protein-like 1)
- strn (striatin)
- guca1al (guanylate cyclase activator 1A like)
- stk32c (serine/threonine kinase 32C)
- kcnip2 (Kv channel interacting protein 2)
- grk7 (G protein-coupled receptor kinase 7)
- kcnip3 (potassium voltage-gated channel interacting protein 3)
- guca1c (guanylate cyclase activator 1C)
- kcnip1 (Kv channel interacting protein 1)
- stk32a (serine/threonine kinase 32A)
- ppp6r2 (protein phosphatase 6 regulatory subunit 2)
- clxn (calaxin)
- ppp6r1 (protein phosphatase 6 regulatory subunit 1)
- ncald (neurocalcin delta)
- guca1bl (guanylate cyclase activator 1B like)
- hpca (hippocalcin)
- hpcal4 (hippocalcin like 4)
- ppp6r3 (protein phosphatase 6 regulatory subunit 3)
- ncoa5 (nuclear receptor coactivator 5)
- grk4 (G protein-coupled receptor kinase 4)
- hpcal1 (hippocalcin-like 1)
- kazald1 (Kazal type serine peptidase inhibitor domain 1)
- zmynd11 (zinc finger MYND-type containing 11)
- stk32b (serine/threonine kinase 32B)
- rcvrn (recoverin, gene 1)
- dbndd1 (dysbindin (dystrobrevin binding protein 1) domain containing 1)
- kcnip4 (Kv channel interacting protein 4)
- grk1 (G protein-coupled receptor kinase 1)
- ncs1 (neuronal calcium sensor 1)
- grk5 (G protein-coupled receptor kinase 5)
- guca1a (guanylate cyclase activator 1A)
- guca1b (guanylate cyclase activator 1B)
- LOC100379842
- grk6 (G protein-coupled receptor kinase 6)
- dtnbp1 (dystrobrevin binding protein 1)
- alg13 (ALG13 UDP-N-acetylglucosaminyltransferase subunit)

GO term: regulation of signal transduction
Any process that modulates the frequency, rate or extent of signal transduction.
Identifier: GO:0009966
Parent terms: is a regulation of cell communication; is a regulation of signaling; is a regulation of response to stimulus
Regulates: regulates signal transduction
Child terms with annotated genes: regulation of cytokine-mediated signaling pathway (13); signal complex assembly (2); regulation of G protein-coupled receptor signaling pathway (47); regulation of smoothened signaling pathway (11); regulation of Toll signaling pathway (2); regulation of Notch signaling pathway (18); regulation of abscisic acid-activated signaling pathway (1); positive regulation of signal transduction (344); negative regulation of signal transduction (346); regulation of signaling receptor activity (3); regulation of platelet-derived growth factor receptor signaling pathway (4); adaptation of signaling pathway (5); regulation of Wnt signaling pathway (112); regulation of vascular endothelial growth factor receptor signaling pathway (4); regulation of lipopolysaccharide-mediated signaling pathway (3); regulation of fibroblast growth factor receptor signaling pathway (10); regulation of insulin-like growth factor receptor signaling pathway (6); regulation of insulin receptor signaling pathway (8); regulation of antigen receptor-mediated signaling pathway (10); regulation of Fc receptor mediated stimulatory signaling pathway (2); regulation of growth hormone receptor signaling pathway (1); regulation of pattern recognition receptor signaling pathway (22); regulation of transmembrane receptor protein serine/threonine kinase signaling pathway (53); modulation of excitatory postsynaptic potential (1); regulation of glutamate receptor signaling pathway (1); regulation of vascular endothelial growth factor signaling pathway (2); regulation of ERBB signaling pathway (23); regulation of hepatocyte growth factor receptor signaling pathway (1); regulation of intracellular signal transduction (623); regulation of receptor signaling pathway via STAT (22); regulation of integrin-mediated signaling pathway (2); regulation of apoptotic signaling pathway (48)
